dense body
Homo sapiens, Gene Ontology annotations

An electron dense body which may contain granules.

Identifier: GO:0097433
Parent terms: is a cellular anatomical structure; part of cytoplasm
Aspect: cellular component
Evidence codes: IEA electronic annotation; ISS sequence or structural similarity

Genes annotated directly (5):
- ACTB (actin beta): located in, ISS
- ACTG1 (actin gamma 1): located in, ISS
- PIWIL1 (piwi like RNA-mediated gene silencing 1): located in, IEA
- PIWIL2 (piwi like RNA-mediated gene silencing 2): located in, IEA
- SND1 (staphylococcal nuclease and tudor domain containing 1): located in, IEA
